PD083050
Homo sapiens, Probes & Drugs

Targets (4):
- JAK3 (Janus kinase 3): biochemical pActivity 5.87
- KDR (kinase insert domain receptor): biochemical pActivity 7.32
- LCK (LCK proto-oncogene, Src family tyrosine kinase): biochemical pActivity 9.52
- MAPK14 (mitogen-activated protein kinase 14): biochemical pActivity 7.68
